Otosclerosis
Homo sapiens, Human Phenotype Ontology gene annotations

In otosclerosis, a callus of bone accumulates on the stapes creating a partial fixation. This limits the movement of the stapes bone, which results in hearing loss.

Identifier: HP:0000362
Parent terms: is a Abnormal stapes morphology

Genes with this phenotype in their diseases (8):
- FOXL1 (forkhead box L1): otosclerosis 11 (OMIM:620576)
- COL1A2 (collagen type I alpha 2 chain): osteogenesis imperfecta type 4 (OMIM:166220)
- FLT3LG (fms related receptor tyrosine kinase 3 ligand): immunodeficiency 125 (OMIM:620926, 2/2)
- BPTF (bromodomain PHD finger transcription factor): 17q24.2 microdeletion syndrome (ORPHA:529962, occasional)
- GDF6 (growth differentiation factor 6): multiple synostoses syndrome 4 (OMIM:617898)
- COL1A1 (collagen type I alpha 1 chain): osteogenesis imperfecta type 4 (OMIM:166220); osteogenesis imperfecta type 1 (OMIM:166200)
- SMARCA4 (SWI/SNF related BAF chromatin remodeling complex subunit ATPase 4): (OMIM:620792, 4/4)
- PSMD12 (proteasome 26S subunit, non-ATPase 12): 17q24.2 microdeletion syndrome (ORPHA:529962, occasional)
